# Tryptophan metabolism

Organism: Homo sapiens
Source: EHMN, ConsensusPathDB

Genes (22):
SLC6A14 ALDH1B1 MAOB ALDH2 MAOA AOC3 SLC22A2 ALDH7A1 WARS2 SLC6A4 KYAT1 GSTZ1 SLC22A1 ACMSD KMO ADHFE1 MGST1 SLC18A2 GSTK1 SLC16A10 SLC18A1 AADAT
